# galactosialidosis

Organism: Saccharomyces cerevisiae S288C
Source: Alliance of Genome Resources disease annotations
Evidence codes: IEA electronic annotation

A lysosomal storage disease that is characterized by combined deficiency of beta-galactosidase and neuraminidase that has material basis in homozygous or compound heterozygous mutation in the CTSA gene on chromosome 20q13.

Associated genes (2):
- ATG42 (carboxypeptidase C): implicated via orthology, IEA based on CTSA (Hsa)
- PRC1 (carboxypeptidase C PRC1): implicated via orthology, IEA based on CTSA (Hsa)

Identifier: DOID:0080540
Synonyms: cathepsin A deficiency; COMBINED DEFICIENCY OF SIALIDASE AND BETA GALACTOSIDASE; deficiency of cathepsin A; Goldberg syndrome; GSL; Lysosomal Protective Protein Deficiency
Parent terms: is a lysosomal storage disease
